PMC4521378-12864 2015 1782 MOESM4 ESM.xlsx-edited Up And Down together-Human Gene
Homo sapiens, Enrichr library Rummagene signatures

Study: PMC4521378
Set type: gene sets mined from supplementary tables of open-access papers
Resource: https://rummagene.com/

Labelled up (310):
MSI1, CASTOR2, TUBB3, LMBR1L, GTF2H2C_2, UBE2Z, ZNF865, NKIRAS2, GTF2H2, USP10, KLHL20, GRIPAP1, BID, KCNQ3, RHOT2, ODF2, ATG4B, NENF, RNF31, HNRNPR, MYOM1, GRIN2C, DIS3L, MAP3K4, PTK2,
FZD6, DDX31, TRIM37, LGALS8, MCCC1, CREBBP, TRIP10, NOL8, RB1, SF3A3, HNRNPA1L2, CMYA5, ANKRD12, INSR, FBXO32, PMPCB, PAFAH1B1, NEDD4L, SSB, TP53INP2, METTL13, FBXO25, GAR1, PNPLA8, HIP1,
DNMT3B, LAMP1, NFASC, RPS6KB1, MAK16, BRF1, CPEB4, KLF10, FXYD6P3, HTRA1, NUP43, PPAN, TSC22D2, TFRC, SLC22A13, STXBP6, ATP6V1A, PIR, STOX2, CCNYL2, MOXD1, ATP9A, WDR59, RNF167, CCNYL3,
SMC1A, CCDC9B, PLCD4, THAP2, NSMCE2, MRTO4, UNC45A, MZT2B, KMT2A, RBM22, DEDD2, TMEM186, HNRNPA1, PRDM9, PNP, WRAP53, KYAT3, SMTNL2, PVALB, SMYD5, PPP1R1B, PPP5C, DDIT4L, HIRIP3, CTSL,
BTBD6, KLHL24, E2F3, PNPLA7, STAT3, MPHOSPH8, KATNB1, NUP62, ACP5, STK11IP, DOCK5, PPT2, SPSB4, USP19, ANKLE2, UCP2, ZMPSTE24, KLHDC1, RAPGEF2, ZFAND3, BCCIP, FOXP1, FAM114A1, TNNI2, ATG16L1,
CPVL, NPM3, SOBP, NIFK, DUSP1, TRIM39, ATP6V0A1, MZT2A, ERCC8, GOLT1B, LRG1, RNASEH1, PIN1, UCHL1, ABHD2, MRE11, GYG1, MPP1, GLO1, DNAJB5, AVL9, CCPG1, URB2, CALM2, RBM4,
KSR1, NAT10, PCMTD1, WIPI1, VPS11, ZNF438, LRP1, DPH5, EIF4G1, PARP4, CYBB, PRSS23, VDR, PHF23, FBL, SLC49A4, NUDT1, CROT, ZNRF2, GTF2H2C, GAA, TMEM161B, ANTKMT, ASB2, BCL11A,
PSMA7, ALPK3, PTDSS1, FXYD6, ASB16, PRDM7, CCDC61, RNF115, PPM1D, CAPRIN1, ATOSA, R3HDM2, RNF166, BLTP1, ODC1, YWHAB, ALG13, CCDC59, CASTOR3P, NT5C3A, HNRNPA1L3, MAST3, MTMR3, KLHL38, FASTKD1,
PINX1, CCNYL1, TSPAN8, TRRAP, SURF6, ZNF395, HDLBP, WDR55, AOX1, RAB1A, TRADD, USPL1, PUM3, UCP3, SYNC, ANKRD13C, CAPN3, SEMA6D, DAGLB, DNAJB6, SSR2, STAG2, SCYL3, TRAPPC13, SND1,
PDK2, ARIH2, GTF2A2, ERCC4, PPP4R1, CCDC127, EIF3I, CTTNBP2, MITF, TLN1, FBXO31, MGAM, TIMM10B, MBTD1, EME1, ASPA, GATD3, CIB1, APLP2, KLHL40, DMAP1, ERI2, SAP130, ATG13, SLC38A7,
ANK2, ARHGEF11, RIOX1, VASN, TCP11L2, FOXJ3, KLHL33, TRMT6, PPM1L, CSTF1, SLC16A12, ST3GAL6, PDE4DIP, NDEL1, PPAN-P2RY11, MED21, PTPN11, OGFR, MKNK2, SAAL1, ERC1, RPL32, CALCOCO1, PHLDB1, CHORDC1,
NBR1, PPP2R5C, CPT1A, ATG14, HARBI1, ZNF648, SAT1, PAPOLG, AGPAT3, DNAI1, CCNG2, ABCF3, SESN1, CTSV, PLIN2, NFKBIZ, CCT7, DRD2, SMARCE1, PIK3R4, GTPBP2, ABCG2, THADA, GPAA1, NOSIP,
VEZT, DHRS9, MAP3K15, SLC39A6, TBL3, C2CD3, SVIP, ACTR1B, RPS25, SLC44A2
